microRNA set: beta-galactosidase activity (GO:0004565)
Species: Homo sapiens
Database: miEAA, GO Annotations indirect mature

microRNAs (38):
hsa-miR-8082 hsa-miR-4708-5p hsa-miR-4793-3p hsa-miR-6512-3p hsa-miR-520g-3p hsa-miR-3609 hsa-miR-1273c hsa-miR-10b-5p hsa-miR-129-5p hsa-miR-143-3p hsa-miR-6849-3p hsa-miR-548ah-5p hsa-miR-155-5p hsa-miR-939-3p hsa-miR-4534 hsa-miR-520h hsa-miR-10a-5p hsa-miR-4649-5p hsa-miR-122-5p hsa-miR-4770 hsa-miR-661 hsa-miR-4252 hsa-miR-6720-5p hsa-miR-6514-5p hsa-miR-5003-3p
hsa-miR-6729-5p hsa-miR-550b-2-5p hsa-miR-6088 hsa-miR-1227-3p hsa-miR-16-5p hsa-miR-8055 hsa-miR-185-5p hsa-miR-504-3p hsa-miR-508-5p hsa-miR-766-3p hsa-let-7b-5p hsa-miR-7703 hsa-miR-4486
